Organism: Candida parapsilosis CDC317
Source: Gene Ontology annotations
Aspect: biological process
Evidence codes: IEA electronic annotation

Genes annotated directly (1):
- CPAR2_406290 (serine/threonine protein kinase): acts upstream of or within, IEA

GO term: positive regulation of reciprocal meiotic recombination
Any process that increases the frequency, rate or extent of recombination during meiosis. Reciprocal meiotic recombination is the cell cycle process in which double strand breaks are formed and repaired through a double Holliday junction intermediate.
Identifier: GO:0010845
Parent terms: is a regulation of reciprocal meiotic recombination; is a positive regulation of meiotic nuclear division; is a positive regulation of DNA recombination
Regulates: positively regulates reciprocal meiotic recombination
